Organism: Canis lupus familiaris
Source: Gene Ontology annotations
Aspect: molecular function
Evidence codes: IBA biological aspect of ancestor; IEA electronic annotation; ISS sequence or structural similarity

Genes annotated directly (3):
- EPO: enables, IEA; ISS; IBA
- RHEX (regulator of hemoglobinization and erythroid cell expansion): enables, IEA
- RNF41 (ring finger protein 41): enables, IEA

GO term: erythropoietin receptor binding
Binding to an erythropoietin receptor.
Identifier: GO:0005128
Parent terms: is a cytokine receptor binding
